Set: ATP1B1
Species: Homo sapiens
Database: Harmonizome dataset Pathway Commons Protein-Protein Interactions
Description: ATPase, Na+/K+ transporting, beta 1 polypeptide. The protein encoded by this gene belongs to the family of Na+/K+ and H+/K+ ATPases beta chain proteins, and to the subfamily of Na+/K+ -ATPases. Na+/K+ -ATPase is an integral membrane protein responsible for establishing and maintaining the electrochemical gradients of Na and K ions across the plasma membrane. These gradients are essential for osmoregulation, for sodium-coupled transport of a variety of organic and inorganic molecules, and for electrical excitability of nerve and muscle. This enzyme is composed of two subunits, a large catalytic subunit (alpha) and a smaller glycoprotein subunit (beta). The beta subunit regulates, through assembly of alpha/beta heterodimers, the number of sodium pumps transported to the plasma membrane. The glycoprotein subunit of Na+/K+ -ATPase is encoded by multiple genes. This gene encodes a beta 1 subunit. Alternatively spliced transcript variants encoding different isoforms have been described, but their biological validity is not known. [provided by RefSeq, Mar 2010] (NCBI Entrez Gene Database, 481)
Link: http://www.ncbi.nlm.nih.gov/gene/481
Set type: interacting protein
Association: protein-protein associations from low-throughput or high-throughput protein-protein interaction data
Measurement: association by data aggregation

Genes (46):
- ALCAM (activated leukocyte cell adhesion molecule)
- ATP1A1 (ATPase Na+/K+ transporting subunit alpha 1)
- ATP4A (ATPase H+/K+ transporting subunit alpha)
- BACE1 (beta-secretase 1)
- BARD1 (BRCA1 associated RING domain 1)
- BRCA1 (BRCA1 DNA repair associated)
- CALM1 (calmodulin 1)
- CAV1 (caveolin 1)
- CAV2 (caveolin 2)
- CLTA (clathrin light chain A)
- CLTCL1 (clathrin heavy chain like 1)
- CRIP2 (cysteine rich protein 2)
- DDAH2 (DDAH family member 2, ADMA-independent)
- EGFR (epidermal growth factor receptor)
- ELAVL1 (ELAV like RNA binding protein 1)
- EZH2 (enhancer of zeste 2 polycomb repressive complex 2 subunit)
- FXYD1 (FXYD domain containing ion transport regulator 1)
- FXYD7 (FXYD domain containing ion transport regulator 7)
- GAPDH (glyceraldehyde-3-phosphate dehydrogenase)
- GCH1 (GTP cyclohydrolase 1)
- GRB2 (growth factor receptor bound protein 2)
- HLA-DRA (major histocompatibility complex, class II, DR alpha)
- HLA-DRB1 (major histocompatibility complex, class II, DR beta 1)
- HLA-DRB3 (major histocompatibility complex, class II, DR beta 3)
- HLA-DRB4 (major histocompatibility complex, class II, DR beta 4)
- HLA-DRB5 (major histocompatibility complex, class II, DR beta 5)
- HOXC10 (homeobox C10)
- ICAM1 (intercellular adhesion molecule 1)
- KMT2B (lysine methyltransferase 2B)
- LRIF1 (ligand dependent nuclear receptor interacting factor 1)
- LYN (LYN proto-oncogene, Src family tyrosine kinase)
- NDRG2 (NDRG family member 2)
- NEDD4L (NEDD4 like E3 ubiquitin protein ligase)
- NR3C1 (nuclear receptor subfamily 3 group C member 1)
- PAXIP1 (PAX interacting protein 1)
- PSME1 (proteasome activator subunit 1)
- RIF1 (replication timing regulatory factor 1)
- S100A9 (S100 calcium binding protein A9)
- SEC13 (SEC13 homolog, nuclear pore and COPII component)
- SFN (stratifin)
- SLC3A2 (solute carrier family 3 member 2)
- SMAD2 (SMAD family member 2)
- TRMT2A (tRNA methyltransferase 2A)
- TUBA4A (tubulin alpha 4a)
- UBC (ubiquitin C)
- USP4 (ubiquitin specific peptidase 4)
